Organism: Caenorhabditis elegans
Source: Alliance of Genome Resources disease annotations
Evidence codes: IEA electronic annotation

Associated genes (1):
- erm-1 (Moesin/ezrin/radixin homolog 1): implicated via orthology, IEA based on MSN (Hsa)

Disease: immunodeficiency 50
A combined immunodeficiency characterized by profound lymphopenia, hypogammaglobulinemia, poor immune response to vaccine antigens, fluctuating neutropenia and onset in early childhood of recurrent bacterial or varicella zoster virus infections that has material basis in hemizygous mutation in MSN on chromosome Xq12.
Identifier: DOID:0112001
Synonyms: CID due to moesin deficiency; combined immunodeficiency due to Moesin deficiency; IMD50; immunodeficiency 50, X-linked recessive; MSN-related combined immunodeficiency; MSN-related condition
Parent terms: is a X-linked recessive disease; is a combined immunodeficiency
